Organism: Homo sapiens
Source: Harmonizome dataset GeneRIF Biological Term Annotations
Set type: biological term
Association: gene-biological term associations from literature-supported statements describing functions of genes
Measurement: association by literature curation

Genes (9):
ATP2A2, EDNRB, EGFR, HSPA5, SEC61A1, SEC61B, ST13, TRAM2, VCAM1

Gene list: translocon
